PTDSS2
Homo sapiens, miEAA, miRTarBase mature

microRNAs (64):
- hsa-miR-1266-5p
- hsa-miR-1321
- hsa-miR-1827
- hsa-miR-185-3p
- hsa-miR-1910-3p
- hsa-miR-1915-3p
- hsa-miR-193b-3p
- hsa-miR-211-3p
- hsa-miR-214-5p
- hsa-miR-222-3p
- hsa-miR-24-3p
- hsa-miR-2467-3p
- hsa-miR-3178
- hsa-miR-3612
- hsa-miR-3622b-5p
- hsa-miR-3652
- hsa-miR-3664-3p
- hsa-miR-377-5p
- hsa-miR-383-3p
- hsa-miR-425-3p
- hsa-miR-4253
- hsa-miR-4257
- hsa-miR-4266
- hsa-miR-4267
- hsa-miR-4270
- hsa-miR-4284
- hsa-miR-4430
- hsa-miR-4441
- hsa-miR-4486
- hsa-miR-4492
- hsa-miR-4498
- hsa-miR-4505
- hsa-miR-4508
- hsa-miR-4518
- hsa-miR-455-3p
- hsa-miR-4695-5p
- hsa-miR-4739
- hsa-miR-4756-5p
- hsa-miR-4779
- hsa-miR-5001-5p
- hsa-miR-548az-5p
- hsa-miR-548n
- hsa-miR-548t-5p
- hsa-miR-5787
- hsa-miR-6085
- hsa-miR-6086
- hsa-miR-6499-3p
- hsa-miR-650
- hsa-miR-6511a-5p
- hsa-miR-6514-3p
- hsa-miR-6516-5p
- hsa-miR-6746-5p
- hsa-miR-6754-5p
- hsa-miR-6764-5p
- hsa-miR-6771-3p
- hsa-miR-6771-5p
- hsa-miR-6807-5p
- hsa-miR-6811-3p
- hsa-miR-6813-5p
- hsa-miR-6842-3p
- hsa-miR-6847-3p
- hsa-miR-6862-5p
- hsa-miR-762
- hsa-miR-7977
